Organism: Homo sapiens
Source: Enrichr library CCLE Proteomics 2020
Set type: proteins with high abundance in a cell line or tissue by mass spectrometry
Resource: https://portals.broadinstitute.org/ccle

Genes (325):
ACP6, ADAM19, ADAMTS3, AEBP2, AFAP1L2, AHNAK, AMER1, ANKEF1, ANKRD22, ANKRD26, ANKRD35, ANXA1, APLF, ARCN1, ARFGAP2, ARFIP2, ARHGAP27, ARPC5L, ASB13, ASB9, ASH2L, B3GNT3, BAG3, BAG4, BAIAP2L1,
BBS9, BCAR1, BCL9L, BECN1, BLM, BORA, BRCA2, BRIP1, BRK1, CALB2, CAMKK1, CARD10, CARD11, CARD14, CASP10, CASP4, CASP5, CBR3, CBX7, CCDC28B, CCDC32, CD40, CD59, CD99, CDC26,
CDC42EP1, CDC42EP2, CDC42EP5, CDH5, CETN3, CHAC1, CHCHD5, CHMP4C, CIB1, CLCA4, CLDN18, CLIC1, CMAS, CNOT12, COPE, CORO1B, CORO2A, CRACDL, CRYBG1, CRYBG3, CST4, CTNND1, CTSV, CTTN, CYP3A4,
CYP3A5, DACH1, DCAF6, DDHD2, DESI2, DLG5, DNTTIP1, DPY30, EFNB1, EGFL7, EHBP1L1, EIF2S2, EIF4H, ELF4, EML6, ENG, ENPP1, EPN3, ESAM, ESRRA, FAM110A, FAM13A, FAM3C, FBLN7, FDFT1,
FIS1, FKBP14, FOSL1, FOXA2, FOXK1, FOXM1, FSCN1, FSTL5, GAL3ST1, GALNT5, GATA4, GCC1, GGPS1, GIMAP4, GIPC1, GLUD2, GMPS, GOLT1B, GPR107, GPRC5B, GPSM3, GRK5, GSN, GTF2H1, GYG1,
HEPHL1, HIVEP2, HNRNPUL2, HPDL, HSBP1, ICAM2, IDNK, IGDCC4, IL1B, IMPDH1, INPP1, IRAK2, IRF6, ITGA6, ITM2A, JMJD7, KIAA1217, KIF1A, KLC2, KLC3, KRAS, L1RE1, LCK, LMO7, LMOD1,
LRRFIP1, LSM1, LYPD3, MAFF, MAGED4, MALSU1, MAML2, MANSC1, MARK2, MAX, MCTS1, MGAT2, MIB1, MICALL1, MICALL2, MLF1, MMP1, MPEG1, MRPL4, MSL3, MTTP, MTUS2, MYCN, MYH1, NCR3LG1,
NDE1, NECTIN1, NEIL2, NHSL1, NHSL2, NIT2, NME6, NMRK1, NSD3, NSUN7, NUFIP1, OGFR, OSBPL2, OSTF1, OTUB1, PACSIN3, PARD3, PBDC1, PCDH1, PCDHB2, PCGF1, PDCL3, PDZD11, PECAM1, PEX5L,
PI16, PINX1, PJA1, PLCB3, PLEKHA5, PLEKHG4B, PLSCR1, PLXNA1, PODXL, POLE3, POLR2H, POLR2K, POP7, PPFIBP1, PPM1G, PPP1R13L, PPP1R14A, PPP3R1, PPP3R2, PRSS2, PSMA1, PSMA3, PSMB3, PSMG3, PSMG4,
QSER1, R3HDM2, RAB11FIP1, RAB36, RAB3GAP2, RANBP17, RBX1, RECQL, REPS2, REX1BD, RILPL1, RINL, RNF166, RNF6, ROGDI, RPL12, RPP38, RPRD1B, RWDD1, SAR1A, SDCBP2, SDCCAG8, SDSL, SELL, SEPTIN4,
SERPINC1, SFN, SH2D3A, SH3RF2, SH3RF3, SHB, SHROOM2, SIRT5, SKP1, SLC1A3, SLC25A22, SLC3A2, SLIT1, SLITRK5, SOX13, SOX7, SPICE1, SPRR1B, SPRR3, SSH3, STING1, SUSD2, SVEP1, SYBU, SYNJ2,
TCL1B, TCN1, TDRD1, TDRD12, TES, TEX2, TFG, THBD, TIMMDC1, TK1, TMPRSS4, TNFRSF6B, TNIK, TNRC18, TNS4, TOMM22, TOMM70, TPBG, TPD52L2, TRADD, TRERF1, TRIM23, TRIM29, TRIOBP, TUBG2,
TXNDC9, UBAC1, UBL4A, UBXN2A, UCHL5, VCP, VMAC, VPS37C, VSIG1, VSIR, VWF, WASL, WDR44, WIZ, WWTR1, XPA, YBX3, YWHAB, YWHAH, YWHAZ, ZBTB10, ZBTB44, ZNF446, ZNF512B, ZNF704

Gene set: DANG PANCREAS TenPx39
